GO term: L-xylulose reductase (NADPH) activity
Species: Bos taurus
Database: Gene Ontology annotations
Description: Catalysis of the reaction: NADP+ + xylitol = L-xylulose + H+ + NADPH.
Identifier: GO:0050038
Parent terms: is a oxidoreductase activity, acting on the CH-OH group of donors, NAD or NADP as acceptor
Aspect: molecular function
Evidence codes: IBA biological aspect of ancestor; IEA electronic annotation

Genes annotated directly (2):
- CBR2 (carbonyl reductase 2): enables, IBA
- DCXR (dicarbonyl and L-xylulose reductase): enables, IEA; IBA
